Organism: Mus musculus
Source: MSigDB 2026.2.Mm, Mammalian Phenotype Ontology

Members (205):
Mapk14, Adora2b, Slc10a1, Dab2ip, Casp12, Riox2, Htr4, En1, Arnt, Elane, Prkcq, Ccl2, Csf1, Grik4, Or55b4, Homer1, Chrna2, Ucp1, Jun, Acot11, Myh11, Ppp1r9b, 1700016L21Rik, Sost, Esr2,
Ptger1, Ifng, Mapk10, Ptgs2, Sostdc1, Zdhhc9, Nalcn, Nox4, Kif13a, Gpbar1, Tradd, Il10, Clock, Agtr1a, Cpxm2, Snca, Creb3l3, Slc35e1, Thpo, Lcn2, Cd34, Tnfrsf1a, Nr1i2, Il23a, Kif26a,
Plau, Plg, Srr, Surf1, Map3k5, Nmral1, Kcna5, Il36a, Prkab2, Il23r, Grm2, Gpr37, Trappc2, Mapk8ip1, Letmd1, Foxo3, Kit, Ppp1r1b, Pla2g4a, Map3k6, Chrm2, Mgll, Chrm3, Nos1, Oprd1,
Wnk4, Abcb6, Nr1i3, Bsnd, Dmd, Ahr, Fastk, Aifm1, Nos3, Adora2a, Il17a, Casp6, Phf24, Tnfrsf10b, Urah, Aqp4, Ffar4, Ffar3, Abl1, Sphk2, Taar1, Il1rl2, Lep, Slc22a6, Faf1,
Fcer1g, Cxcl16, Cyp2f2, Casp3, Il6st, Btbd8, Capn1, Cyp2e1, S1pr1, Fgf21, Taar6, Maob, Gnai2, Pfn4, Stat1, Grm8, F2rl1, Oprm1, Txnip, Drd1, Ift122, Drd2, Slc18a2, Mutyh, Clec4d,
Nppc, Cyp1b1, Rarg, Ren1, Mir192, P2ry13, A4galt, Esr1, Slc12a3, Slc6a4, Dffa, Cd19, Cftr, Plce1, Dusp13b, Il22, Setd7, Kalrn, Cdh26, Ces1c, Sncg, Elfn2, Rasd1, Myod1, Slc6a3,
Cth, Gpsm1, Cdkn1a, Upp1, Grin1, Eef2k, Tslp, Mmp9, Bag6, Tnfrsf1b, Spp1, Mmp12, Mgst2, Kcnk2, Nipsnap1, Plppr5, Cd1d1, Mbd4, Kcnn2, Gabrg2, Adam26a, Hrh3, Cyp1a1, Lrrk2, Clcn1,
Ptgs1, Clcnkb, Gabbr1, Pla2g5, Mlh1, Slco1b2, Trpa1, Il17c, Gabbr2, Pik3cb, Bcl2l11, Clec4e, Cnpy2, Tmem175, Ifngr1, Cacna1e, Adam17, Gabra1, Wnk1, Prodh2, Mir21a, Pvr, Mpig6b, Cyp4b1, Fam171a2,
Pde8b, Fmc1, Cyp1a2, Trpc5, Parp1

Gene list: MP_DECREASED_PHYSIOLOGICAL_SENSITIVITY_TO_XENOBIOTIC
increase in the dose or concentration of a compound foreign to living organisms required to induce a specific level of physiological response or decrease in the severity of physiological response to a given dose or concentration of a compound foreign to living organisms
Exact source: MP:0008874
